Organism: Rattus norvegicus
Source: miEAA, GO Annotations indirect mature

microRNAs (1):
- rno-miR-200a-3p

microRNA set: endodermal cell fate commitment (GO:0001711)
